# Rpd3L-Expanded complex

Organism: Aspergillus nidulans FGSC A4
Source: Gene Ontology annotations
Aspect: cellular component
Evidence codes: IBA biological aspect of ancestor; IEA electronic annotation

A protein complex that contains a histone deacetylase and is part of the chromatin remodeling machinery. In Saccharomyces cerevisiae this complex contains the Rpd3p, Sin3p, Ume1p, Pho23p, Sap30p, Sds3p, Cti6p, Rxt2p, Rxt3p, Dep1p, Ume6p, Ash1p, Dot6p, Snt1, Sif2p, Set3p, Hos2p, Tos4p and Tod6p proteins.

Genes annotated directly (1):
- hosA (histone deacetylase HOS2): part of, IBA; IEA

Genes annotated directly: part of, IBA (5):
ANIA_03693, ANIA_08187, ANIA_04694, rpdA, ANIA_05099

Identifier: GO:0070210
Synonyms: Clr6-LE complex
Parent terms: is a histone deacetylase complex; part of nuclear chromosome; part of chromatin
